Organism: Homo sapiens
Source: Gene Ontology annotations
Aspect: biological process
Evidence codes: IEA electronic annotation; IGI genetic interaction; IMP mutant phenotype; ISS sequence or structural similarity; TAS traceable author statement

Genes annotated directly (7):
- CHRNA7 (cholinergic receptor nicotinic alpha 7 subunit): involved in, ISS; ISS (occurs in CA1 field of hippocampus; happens during prime adult stage); ISS (occurs in hippocampal formation; part of response to amyloid-beta); IEA
- EPHB2 (EPH receptor B2): involved in, ISS (occurs in dentate gyrus granule cell); IEA
- INS (insulin): involved in, TAS (occurs in hippocampal formation) PMID:19188609
- LGMN (legumain): involved in, IEA; ISS (occurs in CA1 field of hippocampus) PMID:25326800
- RELN (reelin): involved in, ISS (occurs in hippocampal neuron); IEA
- APP (amyloid beta precursor protein): involved in, IGI with ComplexPortal:CPX-1134 (occurs in CA1 field of hippocampus) PMID:19118188; IGI with ComplexPortal:CPX-1134, UniProtKB:P49582 (occurs in hippocampal formation) PMID:19118188; IGI with UniProtKB:P49582 (occurs in CA1 field of hippocampus; happens during prime adult stage) PMID:20974225
- AKAP5 (A-kinase anchoring protein 5): involved in, IMP PMID:25589740

Genes annotated directly: involved in, ISS; IEA (4):
ADCY1 SQSTM1 SHISA7 ZDHHC2

Genes annotated directly: involved in, IEA (9):
ADORA2A, CREB1, DRD2, IGSF11, MME, NRGN, PDE9A, PRKAR1B, STAU1

Genes annotated directly: involved in, ISS (4):
- ADCY8 (adenylate cyclase 8)
- SHANK3 (SH3 and multiple ankyrin repeat domains 3)
- SLC18A3 (solute carrier family 18 member A3)
- EIF2AK4 (eukaryotic translation initiation factor 2 alpha kinase 4)

Complexes and other annotated entities (1):
- Amyloid-beta protein 42 oligomeric complex: involved in, IGI with APP (occurs in CA1 field of hippocampus) PMID:19118188; IGI with APP, UniProtKB:P49582 (occurs in hippocampal formation) PMID:19118188

GO term: positive regulation of long-term synaptic potentiation
Any process that activates or increases the frequency, rate or extent of long-term synaptic potentiation.
Identifier: GO:1900273
Synonyms: up regulation of long-term synaptic potentiation; up-regulation of long-term synaptic potentiation; upregulation of long-term synaptic potentiation
Parent terms: is a positive regulation of synaptic transmission; is a regulation of long-term synaptic potentiation
Regulates: positively regulates long-term synaptic potentiation
